ZSCAN20 (zinc finger and SCAN domain containing 20)
Homo sapiens, ChEA3 tissue library, skin

Content: genes co-expressed with the factor in samples of this tissue

Co-expressed genes (300):
ITPKA, HMGN2P19, SLC35G2, PIGPP3, YRDCP1, GAPDHP33, RP11-57C19.6, NR1I2, RP1-138B7.4, BNIP3P38, AC125634.1, SERBP1P5, RP11-235D19.4, RP11-282M16.1, RP11-309L24.4, HIGD1AP18, RP11-40H19.1, PHB1P9, ZNF536, RP1-200G19.1, CH17-232I21.1, MITD1, RAD51L3-RFFL, EXOG, SLC9B2,
EXTL2P1, HIGD1AP11, UBE2HP1, RP11-449I17.9, EEF1B2P6, GEMIN2P2, RP11-597K23.1, SPTY2D1, ZNF215, FTOP1, RP11-249L21.2, AC110602.1, CTD-2193P3.1, RP5-905H7.10, RP3-408N23.4, RP11-552J9.6, ELOCP22, PPP1R3F, KYNUP3, IFIT5, GNL2, RPL23AP89, NUP88, PLPP7, RP11-426K3.1,
JMJD6, IQCC, AC019097.7, ACTG1P16, EEF1E1P1, RP11-927P21.9, ZFP90, RP5-1136G2.1, AKR1B1P8, TPMTP3, GTF3AP2, RPSAP65, FABP5P2, C19orf12, FAM197Y9, KIFBP, HTR1DP1, RP4-800M22.2, CTD-2545M3.6, RP11-106D4.3, EIF4E2P2, BNIP3P42, RP11-325O24.2, MRPS21P2, PCDHGB4,
RP11-178H8.3, RNF207, KYNUP1, PUM3, BANF1P2, CASTOR3P, SLF1, NRIP3, RP11-1166P10.6, RP11-509M23.1, CCDC138, KYNUP2, RP11-1H15.1, REM2, CALU, NCAPG, RP11-419M24.4, AC016549.1, SOCS5, WDR12, AL078584.1, CETN4P, PHAX, MSANTD2, EIF3IP1,
CEP170, CHCHD4P5, SSR3, SPDYE6, ECHDC3, HMGN1P8, BMS1P11, AC068724.1, CFL2, RP11-201O14.2, HMGB3P4, RBM8B, RP1-101K10.4, RPL7AP26, SPATA22, CRIM1, CHEK1, UNC93B6, FGF5, AC016577.1, MARCHF3, RBAK, RP11-403F21.4, ZWILCH, RP11-266L9.3,
AC007283.4, RP11-274E7.2, BANF2, PGCKA1, MYOZ2, CTC-260E6.9, POLR2J4, SERBP1P6, AC009237.8, RBL1, AL355480.1, CENPO, TIMM23, GPR78, WFDC8, KATNAL1, ALDH8A1, KRT8P49, KDELR3, ZNF542P, RP5-972B16.2, SLC25A6P3, FOCAD, GTF2F2P1, BNIP3P13,
RP11-96J19.1, G6PC2, CTSLP8, DHFRP1, CLDN18, DNAJC9, RP11-419M24.5, BCAT1, RP11-529A4.4, PIGK, PPP2R3C, DDX12P, H4C3, AP3B1, PUS3, RP11-156G14.6, THOC2, ZNF234, AC018634.9, MSANTD3, DOCK5, UBE2V1P9, OPN1SW, SCN8A, ELL2P1,
RAP1GDS1, RP11-453N18.1, RP11-249C24.12, UHRF2P1, OGFOD3, RP11-193H5.2, CBFB, RP11-422P24.9, LYG1, TBCAP3, CENPN, CAPN5, C1orf216, SLC16A5, ODAD2, HMGB3P15, ECT2, HMGB1P11, CCT6P4, NPM2, HAT1, TUBAP1, ST13P2, RP11-500G9.1, AC004980.9,
SPATA31C1, INHA, HNRNPA1P41, C1DP3, RP11-79P5.10, RP11-621H8.1, CDV3, RP11-611O2.3, PIBF1, SPC24, AP3M1, MRPL3P1, UGT2B4, STARD13, NBN, RP11-545E8.1, H2AZ1, AC104451.2, RP11-1012A1.4, RP11-411G7.2, HMGN2P32, ARSJ, HMGN2P18, JKAMPP1, RP11-467L19.8,
NSL1, NUCB2, LCAT, HNRNPA1P65, PDE6D, ATP5PB, PRKCA, ACOT9, RPL7L1P1, RP11-252A24.2, METTL13, EIF3I, CORO1C, NRIP2, DDX53, UBE4A, C12orf43, AC108463.2, ACTG1P9, FAM133CP, WNT5B, CCDC77, HTR3B, BTF3P2, CCT5,
ARRDC3, SNTG2, CNOT9, AC007919.19, ZNF69, CCNB1, RPL30P1, RPL7AP69, ANXA5, NUDCD1, HNRNPA1P66, COLEC11, MT1CP, GTPBP4, RP1-190J20.2, RP11-546B8.1, ELOBP1, TMSB10P2, VEGFC, PCDHGA5, POLQ, GTF3C6, NUTF2P3, EIF3KP1, HSPE1P2,
ASZ1, MCFD2, BRD8, SUPT20H, SNRPC, UBA5, ARF4, IL9RP4, BDNF, CROCCP2, ZNF619, HAUS2, HMGN1P12, ZNF587P1, AC013461.1, RP11-1029M24.4, ACTG1P3, RP11-278L15.7, UBE2FP3, SKA3, MELK, CTD-2158P22.4, CALM2, CLSPN, RP11-16E23.4
